# box C/D RNA binding (GO:0034512)

Organism: Homo sapiens
Source: miEAA, GO Annotations indirect mature

microRNAs (30):
hsa-miR-766-5p hsa-miR-6507-3p hsa-miR-6124 hsa-miR-6129 hsa-miR-3202 hsa-miR-6130 hsa-miR-92a-3p hsa-miR-6127 hsa-miR-6785-5p hsa-miR-6876-5p hsa-miR-4716-3p hsa-miR-4733-3p hsa-miR-5010-5p hsa-miR-197-3p hsa-miR-4476 hsa-miR-1226-3p hsa-miR-6883-5p hsa-miR-2467-3p hsa-miR-4510 hsa-miR-6797-5p hsa-miR-6873-5p hsa-miR-6133 hsa-miR-3179 hsa-miR-1249-5p hsa-miR-6794-5p
hsa-miR-5588-3p hsa-miR-23b-3p hsa-miR-149-3p hsa-miR-4728-5p hsa-miR-4525
